Organism: Homo sapiens
Source: Alliance of Genome Resources disease annotations
Evidence codes: IAGP association of genotype and phenotype; IEA electronic annotation

Associated genes (1):
- TRPS1 (transcriptional repressor GATA binding 1): implicated via orthology, IEA based on Trps1 (Mmu) | implicated, IAGP

Disease: trichorhinophalangeal syndrome type I
A syndrome that is characterized by short stature, sparse hair, a bulbous nasal tip and cone-shaped epiphyses (the growing ends of bones), as well as severe generalized shortening of all finger and toe bones (brachydactyly).
Identifier: DOID:14743
Synonyms: Giedion syndrome; Sugio-Kajii syndrome; trichorhinophalangeal (TRP) syndrome 1; trichorhinophalangeal dysplasia 1; trichorhinophalangeal dysplasia type I; trichorhinophalangeal syndrome type 1
Parent terms: is a autosomal dominant disease; is a hair disease; is a Trichorhinophalangeal Syndrome
